Disease: familial atrial fibrillation
Species: Homo sapiens
Database: DisGeNET, curated associations
UMLS: C3468561
Class: Pathologic Function

Associated genes (156):
- ASAH1: score 0.30; CTD; 2 papers
- ZFHX3: score 0.30; CTD; 5 papers
- OPN1SW: score 0.30; CTD; 1 papers
- CALU: score 0.30; CTD; 1 papers
- CAMK2D: score 0.30; CTD; 2 papers
- CASQ2: score 0.30; CTD; 2 papers
- CAV1: score 0.30; CTD; 3 papers
- CAV2: score 0.30; CTD; 1 papers
- CDK6: score 0.30; CTD; 2 papers
- CDKN1A: score 0.30; CTD; 1 papers
- CFL2: score 0.30; CTD; 1 papers
- CGA: score 0.30; CTD; 1 papers
- NKX2-5: score 0.30; CTD; 3 papers
- CYP2C19: score 0.30; CTD; 1 papers
- DGKB: score 0.30; CTD; 2 papers
- ACE: score 0.30; CTD; 1 papers
- DES: score 0.30; CTD; 1 papers
- EDN1: score 0.30; CTD; 1 papers
- EPHA3: score 0.30; CTD; 2 papers
- ERBB4: score 0.30; CTD; 2 papers
- ESR2: score 0.30; CTD; 1 papers
- FGF5: score 0.30; CTD; 1 papers
- GATA4: score 0.30; CTD; 1 papers
- GJA5: score 0.30; CTD; 2 papers
- NR3C1: score 0.30; CTD; 1 papers
- GTF2I: score 0.30; CTD; 2 papers
- GYPC: score 0.30; CTD; 2 papers
- HSF2: score 0.30; CTD; 1 papers
- HSPG2: score 0.30; CTD; 1 papers
- HTR4: score 0.30; CTD; 1 papers
- IGF1R: score 0.30; CTD; 2 papers
- KCNA5 (potassium voltage-gated channel subfamily A member 5): score 0.30; CTD; 1 papers
- KCND3: score 0.30; CTD; 3 papers
- KCNH2: score 0.30; CTD; 2 papers
- KCNJ5: score 0.30; CTD; 2 papers
- KCNN2 (potassium calcium-activated channel subfamily N member 2): score 0.30; CTD; 2 papers
- KCNN3: score 0.30; CTD; 2 papers
- KIF3C: score 0.30; CTD; 2 papers
- SMAD7: score 0.30; CTD; 2 papers
- MAPT: score 0.30; CTD; 1 papers
- MYH6: score 0.30; CTD; 1 papers
- MYH7 (myosin heavy chain 7): score 0.30; CTD; 2 papers
- MYO1C: score 0.30; CTD; 1 papers
- NACA: score 0.30; CTD; 2 papers
- NOS3: score 0.30; CTD; 1 papers
- NPPB: score 0.30; CTD; 1 papers
- PAK2: score 0.30; CTD; 1 papers
- PITX2: score 0.30; CTD; 1 papers
- PKP2: score 0.30; CTD; 2 papers
- PLN: score 0.30; CTD; 1 papers
- PRRX1 (paired related homeobox 1): score 0.30; CTD; 1 papers
- PPP2R3A: score 0.30; CTD; 2 papers
- PSMB7: score 0.30; CTD; 1 papers
- PTK2: score 0.30; CTD; 2 papers
- RPL3L: score 0.30; CTD; 1 papers
- RPS2: score 0.30; CTD; 1 papers
- ATXN1: score 0.30; CTD; 2 papers
- SCN5A: score 0.30; CTD; 2 papers
- SCN10A (sodium voltage-gated channel alpha subunit 10): score 0.30; CTD; 3 papers
- SELE: score 0.30; CTD; 1 papers
- SGCA: score 0.30; CTD; 1 papers
- SLIT3: score 0.30; CTD; 2 papers
- SORL1: score 0.30; CTD; 1 papers
- SOX5: score 0.30; CTD; 1 papers
- SOX15: score 0.30; CTD; 1 papers
- TBX5: score 0.30; CTD; 2 papers
- THRB: score 0.30; CTD; 2 papers
- TTN (titin): score 0.30; CTD; 2 papers
- VWF: score 0.30; CTD; 1 papers
- WIPF1: score 0.30; CTD; 1 papers
- WNT3: score 0.30; CTD; 1 papers
- WNT8A (Wnt family member 8A): score 0.30; CTD; 1 papers
- XPO1: score 0.30; CTD; 1 papers
- LHX3: score 0.30; CTD; 2 papers
- SSPN (sarcospan): score 0.30; CTD; 2 papers
- DPF3: score 0.30; CTD; 2 papers
- CUL4A: score 0.30; CTD; 2 papers
- PPFIA4: score 0.30; CTD; 3 papers
- TNFSF12: score 0.30; CTD; 1 papers
- HERC1 (HECT and RLD domain containing E3 ubiquitin protein ligase family member 1): score 0.30; CTD; 1 papers
- HIP1R (huntingtin interacting protein 1 related): score 0.30; CTD; 2 papers
- NEURL1: score 0.30; CTD; 2 papers
- CYTH1: score 0.30; CTD; 1 papers
- HAND2: score 0.30; CTD; 3 papers
- AKAP6: score 0.30; CTD; 2 papers
- MYOT (myotilin): score 0.30; CTD; 1 papers
- GOSR2 (golgi SNAP receptor complex member 2): score 0.30; CTD; 1 papers
- CREB5: score 0.30; CTD; 2 papers
- SH3PXD2A: score 0.30; CTD; 1 papers
- USP34: score 0.30; CTD; 1 papers
- ARNT2 (aryl hydrocarbon receptor nuclear translocator 2): score 0.30; CTD; 1 papers
- WDR1: score 0.30; CTD; 1 papers
- USP3: score 0.30; CTD; 1 papers
- KCNE2: score 0.30; CTD; 1 papers
- HCN4: score 0.30; CTD; 2 papers
- UST: score 0.30; CTD; 2 papers
- UBE4B: score 0.30; CTD; 1 papers
- COG5: score 0.30; CTD; 1 papers
- NEBL: score 0.30; CTD; 1 papers
- SNRNP27: score 0.30; CTD; 1 papers
- PHLDA1: score 0.30; CTD; 1 papers
- SCMH1: score 0.30; CTD; 2 papers
- XPO7: score 0.30; CTD; 2 papers
- CAND2: score 0.30; CTD; 2 papers
- FRMD4B: score 0.30; CTD; 2 papers
- CEP68: score 0.30; CTD; 2 papers
- SYNE2: score 0.30; CTD; 2 papers
- SUN1: score 0.30; CTD; 1 papers
- SIRT1: score 0.30; CTD; 1 papers
- SPATS2L: score 0.30; CTD; 2 papers
- LRIG1: score 0.30; CTD; 1 papers
- SLC27A6 (solute carrier family 27 member 6): score 0.30; CTD; 1 papers
- MEX3C: score 0.30; CTD; 2 papers
- TUBA8: score 0.30; CTD; 2 papers
- CASZ1: score 0.30; CTD; 2 papers
- MBD5: score 0.30; CTD; 1 papers
- GOPC: score 0.30; CTD; 1 papers
- FBRSL1: score 0.30; CTD; 2 papers
- ZNF462: score 0.30; CTD; 1 papers
- MYOZ1: score 0.30; CTD; 1 papers
- GNB4: score 0.30; CTD; 2 papers
- IRF2BPL: score 0.30; CTD; 1 papers
- NUCKS1: score 0.30; CTD; 1 papers
- REEP1: score 0.30; CTD; 1 papers
- ARMH3: score 0.30; CTD; 1 papers
- ARHGAP10: score 0.30; CTD; 2 papers
- SYNPO2L: score 0.30; CTD; 2 papers
- LRMDA: score 0.30; CTD; 2 papers
- MYPN: score 0.30; CTD; 1 papers
- MYO18B (myosin XVIIIB): score 0.30; CTD; 2 papers
- AGBL4: score 0.30; CTD; 2 papers
- AOPEP: score 0.30; CTD; 3 papers
- NAV2: score 0.30; CTD; 2 papers
- PHLDB2: score 0.30; CTD; 1 papers
- MYOCD: score 0.30; CTD; 2 papers
- FBXO32: score 0.30; CTD; 2 papers
- ZPBP2: score 0.30; CTD; 1 papers
- MIR1-1HG: score 0.30; CTD; 1 papers
- LINC00477: score 0.30; CTD; 1 papers
- BEST3: score 0.30; CTD; 1 papers
- GCOM1: score 0.30; CTD; 1 papers
- SLC9B1: score 0.30; CTD; 2 papers
- XXYLT1: score 0.30; CTD; 2 papers
- DNAH10: score 0.30; CTD; 1 papers
- REEP3: score 0.30; CTD; 1 papers
- KDM1B: score 0.30; CTD; 1 papers
- SLC35F1: score 0.30; CTD; 1 papers
- RBM20: score 0.30; CTD; 2 papers
- C1orf185: score 0.30; CTD; 1 papers
- LINC01142: score 0.30; CTD; 1 papers
- LRRC10: score 0.30; CTD; 1 papers
- TEX41 (testis expressed 41): score 0.30; CTD; 2 papers
- MIR30B: score 0.30; CTD; 1 papers
- LINC01426: score 0.30; CTD; 1 papers
- TTN-AS1: score 0.30; CTD; 1 papers
- MIR6500 (microRNA 6500): score 0.30; CTD; 1 papers
